# mir-128

Organism: Gallus gallus
Source: miEAA, miRBase Family precursor

microRNAs (2):
gga-mir-128-1 gga-mir-128-2
